Relations of Homo sapiens KBTBD12 in MSigDB transcription factor motif sets, through Pathway Commons

KBTBD12 has its expression controlled by ATF3; CUX1; HNF1A; LEF1; POU2F1; SMAD1; SRF; TBP; TCF3; TCF4; TFCP2.